# endoplasmic reticulum tubular network organization

Organism: Saccharomyces cerevisiae S288C
Source: Gene Ontology annotations
Aspect: biological process
Evidence codes: IBA biological aspect of ancestor; IEA electronic annotation; IGI genetic interaction; IMP mutant phenotype; IPI physical interaction

A process that is carried out at the cellular level which results in the assembly, arrangement of constituent parts, or disassembly of the endoplasmic reticulum (ER) tubular network. The ER tubular network is the ER part that that has membranes with high curvature in cross-section.

Genes annotated directly (7):
- LNP1 (Lnp1p): involved in, IMP PMID:22729086; IEA; IBA
- PER33 (Per33p): involved in, IBA
- POM33 (nucleoporin POM33): involved in, IBA
- RTN1 (Rtn1p): involved in, IGI with RTN2 PMID:16469703; IGI with YOP1 PMID:16469703; IMP PMID:16469703; IMP PMID:16624861; 6 more
- RTN2 (Rtn2p): involved in, IGI with RTN1 PMID:16469703; IGI with YOP1 PMID:16469703; IMP PMID:16469703; IGI with RTN2 PMID:18309084; 3 more
- YGR026W (uncharacterized protein): involved in, IBA
- YOP1 (Yop1p): involved in, IGI with RTN2 PMID:16469703; IGI with RTN1 PMID:16469703; IMP PMID:16469703; IGI with RTN2 PMID:18309084; 3 more

Identifier: GO:0071786
Synonyms: endoplasmic reticulum tubular network organisation; ER tubular network organisation; ER tubular network organization
Parent terms: is a endoplasmic reticulum organization
Child terms with annotated genes: endoplasmic reticulum tubular network maintenance (2)
